Organism: Homo sapiens
Source: Enrichr library ARCHS4 Tissues
Set type: genes most highly and specifically expressed in a cell line or tissue across uniformly processed public RNA-seq samples
Resource: http://amp.pharm.mssm.edu/archs4

Genes (2316):
ABCA2 ABCA7 ABCB1 ABCB8 ABHD14A ABHD14A-ACY1 ABHD14B ABHD15 ABHD16B ABHD17AP3 ABHD17AP6 ABHD3 ABHD4 ABI3 ABT1 ABTB1 ACADS ACAP1 ACD ACOT1 ACOT4 ACOT8 ACP5 ACSL5 ACTBP11
ACTBP2 ACTG1P12 ACTG1P14 ACTG1P15 ACTL10 ACTR5 ADA ADAM8 ADAP1 ADCK5 ADCY7 ADGRE5 ADGRG1 ADGRG3 ADGRG5 ADHFE1 ADORA2A ADPRH ADPRS ADRB2 AFAP1L2 AGAP2 AGFG2 AGTRAP AIP
AKNA AKR1B1P2 AKR1C3 AKR1C7P AKR7A2 ALDOAP2 ALDOC ALG1 ALG12 ALG1L1P ALKBH3 ALKBH4 ALKBH6 ALKBH7 ALOX12 ALOX12B ALOX5AP AMDHD2 AMIGO3 AMZ2P2 ANGPTL6 ANKMY1 ANKRD13C-DT ANKRD20A11P ANKRD20A18P
ANKRD35 ANKRD39 ANKRD44 ANO7 ANTKMT ANXA2R AOAH AP2S1 APBA2 APBB1 APBB1IP APEX2 APMAP APOBEC3B APOBEC3C APOBEC3D APOBEC3F APOBEC3G APOBEC3H APOBR APOL3 APOM APRT ARAF ARAP2
AREG ARF5 ARHGAP19-SLIT1 ARHGAP25 ARHGAP27 ARHGAP30 ARHGAP4 ARHGAP45 ARHGAP9 ARHGDIB ARHGEF19 ARHGEF3 ARID5A ARIH2OS ARK2C ARL4C ARL6IP1P3 ARMC2 ARMC5 ARMC7 ARMCX6 ARPC4 ARPC4-TTLL3 ARPC5L ARRB2
ARRDC1 ARRDC2 ARRDC5 ASB1 ASB2 ASCL2 ASF1B ASL ASMTL ASTE1 ASTL ATG101 ATG4D ATG9B ATOX1 ATP10A ATP13A4 ATP23 ATP2A1 ATP2A3 ATP5MC2P4 ATP5MGP3 ATP6V0E2 ATP8B4 ATRIP
ATXN7L2 AURKAIP1 AXIN1 B3GALT4 B3GAT3 B3GNT7 B3GNT8 B4GALT3 B4GALT7 B9D2 BABAM1 BAD BAK1 BANF1 BANF1P2 BANF1P4 BATF BATF3 BBC3 BCKDHA BCL11B BCL2A1 BCL2L11 BCL2L12 BCL3
BEND3P1 BEND3P3 BET1L BET1P1 BIN1 BIN2 BLOC1S1 BLOC1S5-TXNDC5 BMAL1 BNC2 BNIP1 BOK BOLA1 BOLA2B BORCS5 BORCS6 BORCS7-ASMT BORCS8-MEF2B BRMS1 BRPF1 BSPRY BST2 BTG1P1 BTN3A1 BTN3A3
BTNL10P C10orf143 C1DP5 C1orf50 C1orf74 C3AR1 C7orf57 CA11 CA5BP1 CA7 CABLES2 CACNA2D2 CACNA2D4 CALHM1 CALHM2 CALM1P1 CAPG CAPN12 CARD11 CARD16 CARMIL3 CASP1 CASP14 CASP9 CASTOR1
CASZ1 CATSPER1 CBLB CBR3 CBX8 CCDC102A CCDC107 CCDC12 CCDC124 CCDC134 CCDC159 CCDC167 CCDC183 CCDC22 CCDC28A CCDC28B CCDC61 CCDC71 CCDC88C CCDC97 CCL1 CCL17 CCL22 CCL23 CCL24
CCL25 CCL3 CCL3L1 CCL3L3 CCL4 CCL4L2 CCL5 CCND3 CCNF CCNJL CCR1 CCR5 CCR7 CCRL2 CD160 CD2 CD226 CD244 CD247 CD27 CD2BP2 CD300A CD300C CD300LB CD320
CD37 CD38 CD3D CD3E CD40 CD48 CD52 CD53 CD58 CD6 CD69 CD7 CD70 CD72 CD79A CD79B CD83 CD8A CD8B CD96 CDC25B CDC37P1 CDC42P2 CDCA4 CDCA8
CDHR1 CDIP1 CDK2AP2 CDK5 CDKN2A CDKN2C CDKN2D CDPF1 CEACAM21 CEBPD CELA1 CENPM CEP72 CEP85 CERS4 CFAP61 CFL1 CFL1P4 CHCHD1 CHCHD2P11 CHCHD2P2 CHCHD2P6 CHCHD2P8 CHCHD2P9 CHCHD4
CHCHD5 CHI3L2 CHIC2 CHLSN CHMP1A CHMP6 CHRNE CHST12 CHST14 CHST2 CHTF8 CHTF8P1 CIAO2B CIB1 CIDEB CIMAP1B CIMAP2 CIMIP2B CISD3 CISH CKLF CKLF-CMTM1 CLCF1 CLDND2 CLEC12A
CLEC2B CLECL1 CLIC3 CLP1 CLSTN3 CLUHP3 CLYBL CMAHP CMC1 CMC4 CMKLR1 CMTM1 CNN2P4 CNN2P9 CNNM3 CNPPD1 CNPY3 CNR2 COLGALT2 COLQ COMMD5 COMTD1 COPE COPZ2 CORO1A
COX14 COX6A2 COX8A CPLANE2 CPNE7 CPTP CRACR2A CRADD CREB3 CREB3L4 CRELD1 CRIP1 CROCCP4 CRTAM CRYBA4 CRYBG2 CSF2 CSK CST6 CST7 CTC1 CTDSP1 CTLA4 CTSD CTSO
CTSW CTU2 CX3CR1 CXCL9 CXCR1 CXCR2 CXCR3 CXCR4 CXCR5 CXCR6 CYB561D2 CYFIP2 CYP2R1 CYP2T1P CYP4F22 CYP4F29P CYP4F35P CYRIA CYTH1 CYTH4 CYTIP DAP3P1 DAPK3 DAXX DCLRE1B
DCPS DCTN3 DCTPP1 DCXR DDA1 DDI1 DDIT4 DDX28 DDX49 DDX60 DEDD2 DEF6 DENND1C DENND2D DENND4B DGCR6L DGKK DGKQ DGKZ DGKZP1 DHFRP1 DHRS12 DHRS13 DHRS3 DHRS4
DHRS4L1 DHRS4L2 DHX58 DNAH1 DNAI2 DNAJC30 DNAJC4 DNAL4 DNASE1L1 DND1P1 DNLZ DNM1P31 DNM1P47 DNPH1 DOC2GP DOCK2 DOHH DOK2 DOK7 DOLK DOLPP1 DPEP2 DPH2 DPM2 DPM3
DPP7 DRAP1 DRC2 DRD3 DTHD1 DTNBP1 DTX2 DTX2P1 DTX3 DUS2 DUS3L DUSP10 DUSP2 DUSP23 DUSP8P5 DXO DYNC2I2 DYNLRB2 DYRK1B E2F3P1 E4F1 EBF4 EBI3 ECE2 ECSIT
EDARADD EDEM2 EEF1AKMT1 EEF1DP1 EEF2KMT EEFSEC EFHD2 EFNA3 EFNA4 EGR2 EHD1 EID3 EIF1P7 EIF3FP3 EIF4A1P10 EIF4A2P1 EIF4EBP2P2 EIF4EBP3 EIPR1 ELAC1 ELF4 ELL ELOBP1 ELOBP2 ELOF1
ELOVL1 ELP5 EMC6 EMC9 EMD EML3 EMP3 ENPP3 ENPP4 ENPP5 ENPP7 EOMES EPOR EPS8L2 EPSTI1 ERFE ERHP1 ERICH6 ERN1 ESM1 ETHE1 ETV2 ETV7 EVI2A EVI2B
EVL EXOSC3P1 EXOSC4 EXOSC5 FAAP100 FADD FAHD2B FAHD2CP FAM110A FAM133DP FAM167B FAM170B FAM182B FAM231D FAM24B FAM27B FAM43A FAM47DP FAM50A FAM50B FAM53B FAM78A FANCA FANCB FANCG
FARS2 FASLG FASTK FAUP1 FBF1 FBP1 FBXL14 FBXL15 FBXL9P FBXO4 FBXO6 FBXW5 FBXW9 FCER1G FCF1P3 FCGBP FCGR2C FCGR3A FCGR3B FCHSD1 FCMR FCRL3 FCRL6 FCRLB FDX2
FDXR FERMT3 FES FEZ1 FGD3 FGFBP2 FGR FHIP1B FHL3 FKBP11 FKBPL FLI1 FLOT2 FLT3LG FLYWCH2 FMNL1 FN3KRP FNDC10 FOXD2 FPGS FRAT1 FRG1EP FRG1JP FSD1 FSIP1
FTH1P22 FUNDC2P4 FUOM FURIN FUT7 FUZ FXYD2 FXYD7 FYB1 FYN G6PD GAB3 GAB4 GADD45B GALE GALK1 GALNT3 GAPDHP52 GAPDHP64 GAPDHP68 GAPDHP70 GATA3 GBP1 GBP2 GBP5
GCHFR GDPD4 GEMIN4 GEMIN7 GEMIN8 GFER GFI1 GFOD1 GFUS GGACT GHRL GHSR GIMAP1 GIMAP1-GIMAP5 GIMAP2 GIMAP3P GIMAP4 GIMAP5 GIMAP6 GIMAP7 GIMAP8 GLI4 GLIPR2 GLP1R GLRX2
GLRXP3 GLUD1P3 GLYCTK GMDS GMFG GMIP GML GNB1L GNG2 GNG8 GNGT2 GNLY GOLGA8IP GOLGA8J GOLGA8M GOLGA8N GOLGA8O GOLGA8Q GOT2P3 GPA33 GPANK1 GPAT2 GPATCH3 GPKOW GPR108
GPR132 GPR141 GPR15 GPR153 GPR171 GPR174 GPR18 GPR25 GPR55 GPR65 GPR68 GPRIN3 GPS1 GPS2P1 GPS2P2 GPSM3 GPX7 GRAP GRAP2 GRIFIN GRIK4 GRK6 GRK6P1 GRWD1 GSAP
GSC GSDMD GTF2H4 GTSF1 GVINP1 GYPC GZMA GZMB GZMH GZMK GZMM GZMOP H1-2 H1-3 H1-4 H1-5 H2AC12 H2AC13 H2AC14 H2AC16 H2AC17 H2AC19 H2AC20 H2AC21 H2AC25
H2AC4 H2AC7 H2AC8 H2AJ H2AX H2AZP1 H2BC10 H2BC12 H2BC12L H2BC14 H2BC17 H2BC19P H2BC20P H2BC3 H2BC4 H2BC6 H2BC7 H2BC9 H3C1 H3C10 H3C11 H3C12 H3C13 H3C14 H3C15
H3C2 H3C3 H3C7 H3C8 H3P44 H3P6 H4C11 H4C12 H4C13 H4C2 H4C4 H4C5 H4C6 H4C8 H4C9 HAGHL HAPLN3 HAUS7 HAVCR1 HAVCR2 HBA1 HCFC1R1 HCG4 HCG4B HCG4P5
HCG4P7 HCG9P5 HCLS1 HCRT HCST HDDC3 HDHD3 HDHD5 HEATR9 HEG1 HELZ2 HENMT1 HEXIM2 HGH1 HIC1 HIGD2B HINT2 HIRIP3 HLA-A HLA-B HLA-C HLA-DMB HLA-DPA3 HLA-E HLA-F
HLA-G HLA-J HLA-K HLA-T HLA-U HLA-W HMGB1P11 HMGB1P17 HMGB1P23 HMGB1P27 HMGB1P31 HMGB3P32 HMGN2P27 HMGN2P31 HMGN2P32 HMGN2P40 HMGN2P41 HMHB1 HMOX1 HNRNPA1P34 HNRNPMP1 HNRNPUL2-BSCL2 HOPX HOXA1 HOXA10
HOXB2 HOXB4 HOXC4 HPS6 HRNR HS1BP3 HSD17B8 HSH2D HSPA1L HSPA6 HSPA7 HSPBP1 HSPE1P6 HSPE1P8 HTATSF1P2 HTRA2 HVCN1 ICAM2 ICAM3 ID2 IDNK IER2 IFI27L1 IFI27L2 IFI30
IFI35 IFI6 IFITM1 IFITM2 IFITM4P IFITM8P IFITM9P IFNG IFNL1 IFT27 IGFLR1 IGHV1-12 IGHV1-2 IGHV1-45 IGHV1OR15-1 IGHV1OR15-3 IGHV1OR15-4 IGHV1OR15-6 IGHVIII-2-1 IGKC IGLC1 IGLC3 IGLJ2 IGLJ3 IGLV2-11
IGLV2-14 IGLV3-12 IGLV3-13 IGLV3-9 IKBKE IKBKG IKZF1 IKZF2 IKZF3 IL10RA IL12RB1 IL12RB2 IL15RA IL16 IL17C IL18BP IL18R1 IL18RAP IL1RN IL21R IL23A IL24 IL27 IL27RA IL2RA
IL2RB IL2RG IL32 IL4I1 IL9R IMP3 INAFM1 INHCAP INO80B INO80E INPP5D INPP5K INTS15 INTS5 INTS9 IPCEF1 IRAG2 IRAK2 IRF1 IRF3 IRF5 IRF7 IRF8 IRF9 ISCA1P1
ISG15 ISG20 ISOC2 ITGAD ITGAL ITGAM ITGAX ITGB2 ITGB7 ITK ITM2A ITPA ITPRIPL1 IZUMO4 JADE2 JAGN1 JAK3 JAKMIP1 JAZF1 JMJD4 JMJD7 JOSD2 KATNB1 KBTBD3 KCNA3
KCNAB2 KCNK12 KCTD7 KDM8 KEAP1 KHK KIAA0040 KIF21B KIR2DL1 KIR2DL2 KIR2DL3 KIR2DL4 KIR2DP1 KIR2DS2 KIR2DS4 KIR3DL1 KIR3DL2 KIR3DL3 KIR3DP1 KIR3DS1 KIT KLF1 KLF12 KLF2 KLHDC7B
KLHL22 KLRB1 KLRC1 KLRC2 KLRC3 KLRC4 KLRC4-KLRK1 KLRD1 KLRF1 KLRF2 KLRK1 KRT10-AS1 KRT17P8 KRT18P41 KRT2 KRT72 KRT73 KRT81 KRT85 KRT86 KRTCAP2 KTI12 KYAT1 LAG3 LAGE3
LAGE3P1 LAIR2 LAMTOR4 LAPTM5 LAT LAT2 LAX1 LBH LBX2 LCK LCP1 LCP2 LDOC1 LENG1 LFNG LGALS1 LGALS9 LGALS9B LGALS9C LGR6 LHFPL7 LHPP LILRP1 LILRP2 LIM2
LIMD2 LIME1 LIN37 LIN7B LINC00674 LINGO2 LIPC LIPT2 LITAF LLGL2 LMF1 LMF2 LONRF3 LPAR5 LPXN LRRC14 LRRC23 LRRC37A13P LRRC37A16P LRRC37A6P LRRC43 LRRC45 LRRC61 LSM10 LSM12P1
LSM2 LSM3P3 LSP1 LSR LST1 LTA LTB LUZP6 LY6E LY6G5C LY9 LYAR LYPLA2 LYPLA2P1 LYRM9 LYSMD2 LYST LYZL6 MAD1L1 MAD2L1BP MAD2L2 MAFIP MAGOH MAMSTR MAP1LC3B2
MAP2K3 MAP2K4P1 MAP2K5 MAP3K8 MAP4K1 MAPK7 MARCHF10 MARS2 MATK MAX MBNL3 MCAT MCRIP1 MCRS1 MCTP2 MDP1 MED12 MED27 MED30 MED31 MEI1 MEIG1 MESP1 METRNL METTL18
METTL23 METTL24 MFNG MGAM MGMT MICB MIEN1 MIF4GD MIIP MIPEPP3 MISFA MKS1 MLC1 MMEL1 MMP23A MMP23B MMP25 MOB2 MOB3A MOB3C MON1A MOSPD3 MPG MPND MPV17L2
MPZL3 MRGPRX2 MRM1 MRPL10 MRPL11 MRPL12 MRPL14 MRPL2 MRPL24 MRPL28 MRPL34 MRPL38 MRPL41 MRPL53 MRPL54 MRPL55 MRPL58 MRPS18A MRPS2 MRPS26 MRPS34 MRPS6 MS4A15 MSL3B MSNP1
MSRB1 MSX2P1 MT1DP MT1F MT1P1 MT2A MT2P1 MTFP1 MTG1 MTHFSD MTLN MTMR8 MTND3P25 MTRNR2L10 MTRNR2L13 MTRNR2L2 MTRNR2L6 MTRNR2L8 MTSS1 MUC12 MUCL1 MUL1 MVB12A MVD MXD3
MYBL1 MYD88 MYDGF MYL11 MYL5 MYL6P1 MYL6P2 MYL6P5 MYO1F MYO1G N4BP3 NAA38 NAA80 NAALADL1 NAGS NAPRT NAPSA NAXE NBEAL2 NCAPH2 NCBP2AS2 NCF1B NCF1C NCKAP1L NCKIPSD
NCR1 NCR2 NCR3 NCR3LG1 NDOR1 NDUFA11 NDUFA3 NDUFA3P1 NDUFB2 NDUFB4P2 NDUFB7 NDUFB9P2 NDUFS8 NELFB NEMP2 NFATC1 NFATC2 NFKBIA NFKBID NFKBIE NFKBIL1 NHERF1 NHLRC1 NIFKP6 NINJ2
NKAPP1 NKG7 NLRC3 NLRC5 NLRP6 NLRP7 NLRX1 NME3 NME8 NMRAL1 NMUR1 NOC4L NOD1 NOD2 NOL12 NOSIP NOTCH1 NPM3 NPRL2 NR1D1 NR1H3 NR2C2AP NRL NRM NRROS
NSMCE1 NSUN5 NT5C NTHL1 NTMT1 NTRK1 NUAK2 NUBP1 NUBP2 NUDT1 NUDT14 NUDT16L1 NUDT18 NUDT2 NUDT22 NUDT8 NUP210 NUPR2 NXT1 NXT2 OAS2 OAS3 OASL OCEL1 OGFOD2
OGG1 OR1F2P OR1R1 OR3A1 OR3A2 OR52H2P OR52N4 OR52P1 OR52V1P OR5B2 OR5B21 OR7E38P ORAI3 ORMDL3 OSBPL5 OSBPL7 OSTF1 OTULINL OVCA2 OXLD1 OXNAD1 P2RX5 P2RY10 P2RY11 P2RY8
PA2G4P4 PAFAH2 PAGR1 PAK6 PAM16 PANK4 PAOX PARD6A PARP10 PARP16 PARP8 PARS2 PARVG PATL2 PCED1A PCED1B PCED1CP PCGF1 PCIF1 PCNAP3 PCNX3 PCP2 PCTP PDCD2L PDE4A
PDE6D PDE6G PDGFD PDIA3P2 PDK2 PDK3 PDRG1 PDZD4 PEBP1P3 PEDS1-UBE2V1 PET100 PEX11B PEX11G PEX14 PEX16 PF4 PFDN6 PFN1 PFN1P1 PGAM1P2 PGAM4 PGAP3 PGBD4P1 PGLS PGLYRP2
PHETA2 PHF19 PHF5A PIAS4 PIGV PIK3AP1 PIK3CD PIK3CG PIK3IP1 PIK3R5 PIM1 PIM2 PIP4K2C PITPNM2 PIWIL3 PKMYT1 PLA2G6 PLAAT2 PLAAT4 PLAC8 PLCB2 PLCD1 PLCH2 PLCXD2 PLEK
PLEKHF1 PLEKHG3 PLEKHN1 PLEKHO2 PLXNA4 PM20D1 PMM1 PMS2P1 PMS2P10 PMS2P4 PMS2P5 PMS2P7 PMVK PNPLA7 POC1A POC1B-GALNT4 POFUT4 POLD1 POLD4 POLE4 POLR1H POLR2G POLR2J4 POLR3GL POMC
POMK POP7 POPDC2 PORCN POTEG POTEKP PPBP PPCDC PPIAL4A PPIAL4D PPIAP11 PPIAP13 PPIAP2 PPIAP21 PPIAP22 PPIAP25 PPIAP26 PPIAP30 PPIAP31 PPIAP6 PPIAP7 PPIH PPM1M PPP1CA PPP1R16B
PPP1R18 PPP1R26P1 PPP1R2P1 PPP2R2B PPP3CC PPP5C PRADC1 PRADC1P1 PRAF2 PRCD PRDM1 PRELID1 PRELID1P1 PRELID1P4 PREX1 PRF1 PRICKLE3 PRKCH PRKCQ PRMT1P1 PRMT6 PRR12 PRR13P3 PRR14 PRR29
PRR34 PRR5 PRR5L PRR7 PRSS21 PRSS30P PRSS36 PRSS3P1 PRXL2B PSD PSD4 PSENEN PSKH1 PSMA8 PSMB10 PSMB8 PSMB9 PSME1 PSTPIP1 PTGDR PTGDS PTGER1 PTGER2 PTGER4 PTGES3P2
PTH2R PTK2B PTMAP2 PTMAP4 PTMAP8 PTPN18 PTPN22 PTPN6 PTPN7 PTPRC PTPRCAP PTPRE PTPRJ PTPRR PTRH1 PUSL1 PVRIG PVRIG2P PWWP2B PXN PYCARD PYCR3 PYHIN1 PYM1 PYROXD2
PZP PZP2P QTGAL R3HCC1 RAB11FIP1P1 RAB19 RAB1B RAB1C RAB24 RAB27B RAB29 RAB33A RAB35 RAB37 RAB38 RAB39B RAB43 RAB4B RABAC1 RABGGTA RABIF RAC1P2 RAC2 RALGDS RAMP1
RANGRF RARA RARG RARRES2P4 RASA2 RASA3 RASA4DP RASAL3 RASGEF1A RASGRP1 RASGRP2 RASSF1 RASSF4 RASSF5 RASSF7 RBCK1 RBM14-RBM4 RBM38 RBM42 RBPMS2 RCBTB2 RCE1 RCSD1 RDM1 REEP4
REEP6 RELA RELB RFTN1 RFXANK RGL4 RGS1 RGS14 RGS18 RGS19 RGS3 RHBDF2 RHEBL1 RHOBTB2 RHOC RHOF RHOG RHOT1P2 RIBC2 RIMBP3 RIMBP3B RIN3 RINL RIPK3 RITA1
RLN1 RLN2 RNASE6 RNASEH2A RNASEH2C RNASEK RNF113A RNF166 RNF167 RNF181 RNF25 RNF26 RNF43 RNF5 RNPEPL1 ROM1 ROMO1 RORA RPA3 RPL10P14 RPL10P15 RPL10P3 RPL10P5 RPL18AP15 RPL18AP16
RPL18AP7 RPL21P75 RPL23AP1 RPL23AP16 RPL23AP46 RPL23AP53 RPL23AP55 RPL23AP7 RPL23AP78 RPL23AP89 RPL23AP97 RPL29P19 RPL29P33 RPL30P11 RPL31P28 RPL32P29 RPL32P9 RPL34P31 RPL35AP21 RPL35AP35 RPL35P5 RPL36AP45 RPL36AP48 RPL36P2 RPL37AP1
RPL37P2 RPL37P23 RPL38P4 RPL39P34 RPL39P38 RPL3P12 RPL7AP26 RPL7P35 RPL7P42 RPL7P46 RPLP1P6 RPP21 RPP25L RPS10P14 RPS11P7 RPS14P8 RPS15AP1 RPS15AP17 RPS15AP25 RPS17P5 RPS18P6 RPS19BP1 RPS20P10 RPS21P4 RPS26P11
RPS26P15 RPS26P2 RPS26P21 RPS26P28 RPS26P3 RPS26P31 RPS26P34 RPS26P56 RPS27AP2 RPS27P23 RPS27P25 RPS28P7 RPS2P32 RPS6KA1 RPS9P1 RPSAP41 RPSAP73 RPSAP74 RPUSD1 RPUSD2 RRM2P3 RRN3P2 RRP9 RTEL1 RTKN
RTP4 RUMY1 RUNX3 S100A4 S100A5 S100B S1PR1 S1PR4 S1PR5 SAMD10 SAMD3 SAMSN1 SARS2 SASH3 SAXO4 SAYSD1 SCAND1 SCML4 SCO2 SCRN2 SCT SDAD1P1 SDF2L1 SDF4 SDHAF1
SDHAF2 SDHCP2 SDR42E2 SDSL SECTM1 SELL SELPLG SEPTIN1 SEPTIN14P8 SERF2 SERGEF SERINC4 SERP2 SERTAD1 SERTAD3 SESN2 SF3B5 SFMBT2 SFXN3 SGF29 SH2D1A SH2D1B SH2D2A SH2D3C SH3BGRL3
SH3BP1 SHARPIN SHISA5 SHISAL2A SHKBP1 SIDT1 SIGIRR SIGLEC17P SIGLEC18P SIGLEC22P SIGLEC7 SIGLEC9 SIPA1 SIRPG SIRT3 SIRT4 SIRT6 SIVA1 SKAP1 SLA SLA2 SLAMF6 SLAMF7 SLAMF8 SLC10A3
SLC10A7 SLC15A4 SLC16A11 SLC16A13 SLC16A3 SLC16A8 SLC1A7 SLC25A11 SLC25A1P5 SLC25A20 SLC25A35 SLC25A38 SLC25A38P1 SLC27A3 SLC29A3 SLC2A3P1 SLC33A2 SLC34A1 SLC35A2 SLC35A4 SLC35B2 SLC35C1 SLC35G6 SLC37A1 SLC38A12
SLC38A5 SLC39A4 SLC41A1 SLC43A1 SLC49A3 SLC52A2 SLC61A1 SLC66A1 SLC66A3 SLC67A1-AS SLC67A2 SLC6A16 SLC75A1 SLC9A8 SLC9A9 SLCO4C1 SLFN12L SLFN13 SLX1A SMAD7 SMCO4 SMIM1 SMIM11 SMIM35 SMKR1
SMPD2 SMYD5 SNAI3 SNAPC2 SNAPIN SNRPCP3 SNRPD2P1 SNRPEP5 SNRPGP5 SNX11 SNX20 SNX8 SOCS1 SOD1P3 SP140 SP2 SPAG8 SPATA24 SPATA2L SPATA32 SPATA9 SPATC1 SPATC1L SPDYE2B SPHK2
SPIN2B SPIN4 SPINK2 SPN SPNS3 SPOCK2 SPON2 SPRYD3 SPSB2 SPSB3 SPTSSB SQOR SRGN SRP54-AS1 SSH3 SSNA1 ST20 ST3GAL1P1 ST3GAL3 ST3GAL4 ST6GAL1 ST6GALNAC4 ST6GALNAC6 ST8SIA6 STAG3
STAP1 STARD3 STAT4 STK10 STK11IP STK16 STK25P1 STK26 STK32C STN1 STX10 STX11 STXBP2 STYK1 STYXL1 SUB1P4 SUGT1P3 SUMO2P17 SUN2 SUPT4H1 SURF2 SUV39H1 SWI5 SYCE1 SYCE1L
SYCE2 SYCE3 SYK SYNGR1 SYNGR2 SYNGR3 SYS1-DBNDD2 SYTL1 SYTL3 SYVN1 TAB1 TAGAP TAP1 TAPBP TAPBPL TARBP2 TBC1D10A TBC1D10C TBC1D22B TBC1D25 TBCC TBL3 TBX19 TBX21 TBXAS1
TBXT TC2N TCAF2P1 TCF19 TCF7 TCIRG1 TCTA TEKT4P2 TEN1 TES TESC TESK1 TESK2 TESPA1 TEX264 TFAP2E TFEB TFPT TGFA TGFBR3 TGM5 THAP3 THAP7 THAP8 THEM6
THEMIS2 THOC6 TICAM1 TIFA TIGD2 TIGIT TIMD4 TIMM10 TIMM17B TIMM22 TINF2 TIPE2 TK1 TKTL1 TLE6 TLR1 TLX2 TM4SF19 TM6SF1 TMC6 TMC8 TMCO4 TMCO6 TMED1 TMED9
TMEM101 TMEM102 TMEM107 TMEM109 TMEM115 TMEM120A TMEM121 TMEM140 TMEM141 TMEM150A TMEM171 TMEM175 TMEM179B TMEM185A TMEM187 TMEM191A TMEM191B TMEM204 TMEM208 TMEM216 TMEM218 TMEM222 TMEM223 TMEM229B TMEM234
TMEM255A TMEM256 TMEM256-PLSCR3 TMEM265 TMEM35B TMEM39B TMEM42 TMEM53 TMEM71 TMEM79 TMEM86A TMEM86B TMIGD2 TMPPE TMSB10 TMSB10P1 TMSB10P2 TMSB4X TMSB4XP1 TMSB4XP2 TMSB4XP8 TMUB1 TNF TNFAIP3 TNFRSF11A
TNFRSF14 TNFRSF18 TNFRSF1B TNFRSF4 TNFSF11 TNFSF12 TNFSF14 TOB2P1 TOLLIP TOMM20P2 TOMM40L TOR2A TOX TP53I13 TPI1P3 TPI1P4 TPM3P6 TPST2 TPT1P12 TRABD TRAC TRADD TRAF1 TRAF3IP3 TRAIP
TRAJ40 TRAJ44 TRAJ45 TRAJ49 TRAJ52 TRAJ53 TRAJ54 TRAJ57 TRAJ58 TRANK1 TRAPPC1 TRAPPC10 TRAPPC2B TRAPPC2L TRAPPC3 TRAPPC6A TRAV8-5 TRBC1 TRBC2 TRBJ1-1 TRBJ1-2 TRBJ1-3 TRBJ1-4 TRBJ1-5 TRBJ1-6
TRBJ2-2 TRBJ2-2P TRBJ2-4 TRBJ2-5 TRBJ2-6 TRBJ2-7 TRBVB TRDC TRDJ2 TRDJ3 TRDJ4 TRDV2 TRDV3 TREM2 TRERF1 TREX1 TRGC1 TRGC2 TRGJ1 TRGJ2 TRGJP TRGJP1 TRGJP2 TRGV1 TRGV10
TRGV2 TRGV3 TRGV4 TRGV5 TRGV5P TRGV6 TRGV7 TRGV8 TRGV9 TRGVA TRGVB TRIB3 TRIM17 TRIM21 TRIM34 TRIM51 TRIM54 TRIM62 TRMO TRMT2A TRMT61A TRPM2 TRPT1 TRPV2 TSC22D4
TSEN54 TSNARE1 TSPAN2 TSPAN32 TSPAN4 TSPO TSPOAP1 TSSC4 TST TSTD1 TTC13 TTC22 TTC24 TTC31 TTC38 TTC4P1 TTC9C TTLL1 TUBA4A TUBB3P1 TUBBP6 TUFMP1 TUSC2 TUT1 TWF2
TXK TXNP4 TXNP5 TYRO3P TYROBP UBA52P3 UBA52P5 UBA52P6 UBA7 UBASH3A UBASH3B UBD UBE2C UBE2F UBE2F-SCLY UBE2J2 UBE2L6 UBL4A UBL5 UBL5P2 UBL7 UBXN10 UCP2 UFSP1 ULK4P1
ULK4P3 UNC119 UNC13D UOX UPK1A UPK2 UPP1 UQCC3 UQCC5 UQCRHP1 URM1 USB1 USP18 USP20 USP21 UTS2 VAMP1 VAMP5 VAMP8 VANGL1 VAV1 VDAC1P4 VILL VMA22 VMAC
VMO1 VN1R108P VNN2 VPS16 VPS18 VSIR WAS WASH4P WASH7P WASHC2FP WBP1LP1 WDCP WDR18 WDR24 WDR25 WDR4 WDR54 WDR81 WDSUB1 WHR1 WIPF1 WNT1 WNT11 WRAP53 WRAP73
XAB2 XCL1 XCL2 XKR8 XPNPEP2 YBEY YDJC YJU2 YJU2B YPEL1 YWHAEP7 YWHAZP5 ZAP70 ZBED10P ZBED2 ZBP1 ZBTB16 ZBTB45 ZBTB48 ZBTB49 ZBTB8OSP2 ZBTB9 ZC3H12A ZC3H3 ZCCHC18
ZCWPW1 ZDHHC12 ZDHHC18 ZDHHC20P1 ZFAND2A ZFPL1 ZFPM1 ZFYVE19 ZFYVE28 ZG16B ZGPAT ZMAT4 ZMAT5 ZMYND10 ZNF142 ZNF174 ZNF282 ZNF296 ZNF304 ZNF319 ZNF32 ZNF324 ZNF324B ZNF335 ZNF404
ZNF408 ZNF416 ZNF446 ZNF460 ZNF469 ZNF511 ZNF524 ZNF541 ZNF575 ZNF576 ZNF581 ZNF582 ZNF593 ZNF600 ZNF628 ZNF646 ZNF668 ZNF671 ZNF683 ZNF689 ZNF691 ZNF71 ZNF727 ZNF749 ZNF76
ZNF764 ZNF775 ZNF781 ZNF79 ZNF792 ZNF80 ZNF81 ZNF815P ZNF830 ZNF831 ZNF853 ZNHIT1 ZNHIT2 ZNRD2 ZSCAN16 ZSWIM3

Set: NATURAL KILLER CELLS
